Gene list: TG(24:0/20:5(5Z,8Z,11Z,14Z,17Z)/24:1(15Z))
Species: Homo sapiens
Database: Harmonizome dataset HMDB Metabolites of Enzymes
Link: http://www.hmdb.ca/metabolites/HMDB47637
Set type: metabolite
Association: protein-metabolite associations by manual literature curation
Measurement: association by literature curation

Genes (34):
- CPT1B (carnitine palmitoyltransferase 1B)
- LIPG (lipase G, endothelial type)
- APOC3 (apolipoprotein C3)
- LIPF (lipase F, gastric type)
- MOGAT1 (monoacylglycerol O-acyltransferase 1)
- CEL (carboxyl ester lipase)
- PNLIPRP1 (pancreatic lipase related protein 1)
- PNPLA4 (patatin like domain 4, phospholipase and triacylglycerol lipase)
- PNPLA3 (patatin like domain 3, 1-acylglycerol-3-phosphate O-acyltransferase)
- DGAT1 (diacylglycerol O-acyltransferase 1)
- CETP (cholesteryl ester transfer protein)
- CPT2 (carnitine palmitoyltransferase 2)
- P4HB (prolyl 4-hydroxylase subunit beta)
- PNLIPRP2 (pancreatic lipase related protein 2 (gene/pseudogene))
- PLB1 (phospholipase B1)
- APOE (apolipoprotein E)
- APOA1 (apolipoprotein A1)
- APOB (apolipoprotein B)
- CD36 (CD36 molecule (CD36 blood group))
- LPL (lipoprotein lipase)
- SLC27A1 (solute carrier family 27 member 1)
- APOA4 (apolipoprotein A4)
- APOA5 (apolipoprotein A5)
- DGAT2 (diacylglycerol O-acyltransferase 2)
- MGLL (monoglyceride lipase)
- CES1 (carboxylesterase 1)
- PNLIP (pancreatic lipase)
- CPT1A (carnitine palmitoyltransferase 1A)
- LIPC (lipase C, hepatic type)
- LIPA (lipase A, lysosomal acid type)
- MOGAT2 (monoacylglycerol O-acyltransferase 2)
- MTTP (microsomal triglyceride transfer protein)
- LIPE (lipase E, hormone sensitive type)
- MOGAT3 (monoacylglycerol O-acyltransferase 3)
